Gene list: GOBP_DOUBLE_STRAND_BREAK_REPAIR_VIA_SYNTHESIS_DEPENDENT_STRAND_ANNEALING
Species: Homo sapiens
Database: MSigDB 2026.2.Hs, GO biological process
Description: double-strand break repair via synthesis-dependent strand annealing
Exact source: GO:0045003

Members (14):
BRCA2, DMC1, FANCM, HELQ, RAD51, RAD51C, RAD52, RAD54L, SFR1, SPIDR, SWI5, SWSAP1, XRCC3, ZSWIM7
